# tRNA 3'-end processing

Organism: Schizosaccharomyces pombe
Source: Gene Ontology annotations
Aspect: biological process
Evidence codes: IDA direct assay; IMP mutant phenotype; ISO sequence orthology

The process in which the 3' end of a pre-tRNA molecule is converted to that of a mature tRNA.

Genes annotated directly (5):
- rex1 (3'-5'- exoribonuclease Rex1): involved in, ISO
- rpc11 (DNA-directed RNA polymerase III core subunit Rpc11): involved in, IMP PMID:15632064
- sla1 (La-motif domain-containing protein): involved in, IMP PMID:10983981; IMP PMID:15632064; IMP PMID:9404894
- trz1 (3' tRNA-processing endonuclease tRNAse Z L2 Trz1): involved in, IMP PMID:19555350; IMP PMID:21208191; IMP PMID:23928301
- trz2 (3'-tRNA-processing endonuclease Trz2): involved in, IDA PMID:21208191

Further genes annotated to more specific terms (2):
cca1, cca2

Identifier: GO:0042780
Synonyms: tRNA 3' processing
Parent terms: is a tRNA processing; is a RNA 3'-end processing
Child terms with annotated genes: tRNA 3'-terminal CCA addition (2); mitochondrial tRNA 3'-end processing (3)
